Organism: Rattus norvegicus
Source: miRDB v6.0
Method: targets predicted by MirTarget, scored from 50 to 100; a score above 80 is most likely real

Predicted targets, score 80 to 90 (13):
- Cldn12 (claudin 12)
- Cald1 (caldesmon 1)
- Gphn (gephyrin)
- Ube2a (ubiquitin-conjugating enzyme E2A)
- Erlin2 (ER lipid raft associated 2)
- Nmur2 (neuromedin U receptor 2)
- Srpk2 (SRSF protein kinase 2)
- Abcf3 (ATP binding cassette subfamily F member 3)
- C8h11orf52 (similar to human chromosome 11 open reading frame 52)
- Kcnip2 (potassium voltage-gated channel interacting protein 2)
- Zbtb35 (zinc finger and BTB domain containing 35)
- Hpgds (hematopoietic prostaglandin D synthase)
- Ctf1 (cardiotrophin 1)

Predicted targets, score 90 to 100 (6):
Pcmtd2, Ube2d1, Thnsl2, Pcdh9, Scaf11, Slc26a1

microRNA: rno-miR-24-2-5p
